# decreased gonadotroph cell number

Organism: Mus musculus (genes given as human orthologs)
Source: Harmonizome dataset MPO Gene-Phenotype Associations
Set type: phenotype
Association: gene-phenotype associations from phenotyping studies of knockout mice
Measurement: association by various assays depending on phenotype

reduced number of the anterior pituitary cells that can produce both follicle stimulating hormone (FSH) and luteinizing hormone (LH) (Mammalian Phenotype Ontology, MP_0008335)

Genes (10):
DRD2, IRS2, LHX3, LHX4, NR5A1, OTX2, PITX1, PITX2, SMPD3, WNT4

Link: http://www.informatics.jax.org/searches/Phat.cgi?id=MP:0008335
